# DNTTIP1 (deoxynucleotidyltransferase terminal interacting protein 1)

Organism: Homo sapiens
Source: ChEA3 tissue library, brain
Content: genes co-expressed with the factor in samples of this tissue

Co-expressed genes (300):
RPL11 RPS2 CTB-63M22.1 RPSA RPS17 RPL35 RPS13 RP11-621K7.1 RPL24 RP11-36C20.1 RPL14 RPL13 RPS16 RP11-864N7.2 LRRC75A RPL36 RPL10A FAU AC090498.1 RPS8 BTF3 AC016739.2 RPS21 RPS26 RPS10
RPL28 RPL32 ZNF90 NDUFS6 FAM110A RPLP2 SERF2 RPL38 RANBP1 GATC RPS23 RPS15 HINT1 NACA RPL7A SNRPF AC018738.2 RPL23 RPL27 RPL12 AC006386.1 AC012005.1 AC010970.2 RPL6 NDUFC2-KCTD14
RP11-452G18.2 CSTB RP11-314A20.1 UBA52 TMA7 RPS29 RPL22 ATP5F1AP2 RPL17 RPL35A RPL30 RPS20 RPS28 RPL31 RPL19 ANP32B RPL36AL RPL18 RACK1 HNRNPM RPS12P5 SNRPD1 RPS28P7 EEF1B2 PCBP2
RPL37A UQCRH TKT EIF5AL1 RPS12 LOC102724594 EMC6 GNG5 RPS7 AC107983.4 RPS5 ATP5MG RPL37 NME2 RPL12P38 POLR2L CENPV PRELID1 BRI3 FBL RP4-785J1.1 TOMM6 RPL5P3 RPS6 ANAPC11
MRPL11 PSMA6P3 LSM4 TBC1D3P7 GPM6BP1 GPM6BP2 RP11-586D5.3 RP11-61D1.2 NTF6B RARRES2P8 TUBB4BP1 AC024361.1 H3-3A KRTAP4-2 AC126407.1 ZNF970P RP11-302I18.1 RPL35AP4 RP11-226F19.1 NAMPTP3 TAF9P1 TAF9P2 RP11-567B20.1 RPL41 RP5-901A4.5
RP11-114H7.3 RP11-726G23.10 PPP1R1AP2 KRTAP2-4 CHCHD2P3 AC005034.2 RPL27A RP11-433B3.1 ABC8-43014700C16.1 RP11-507A3.1 COX7C FAM8A5P RP11-529J17.5 RP11-450H5.4 CTD-2200P10.3 SNRPGP7 TRAPPC2P5 RP11-989E6.1 DNAJC19P3 NTF6A PIEZO1P1 TRAPPC2P8 NANOGP3 RP11-1137G4.5 DEFB103A
AC127391.3 RP5-905H7.4 RP11-626K17.2 RP11-470B22.1 TRAJ43 RP4-555N2.4 RP4-655L22.5 SUMO2P5 RP11-775E10.1 RP3-354N19.1 DEFB114 IGLV3-17 RP3-476K8.4 CT47A10 CT47A2 CT47A3 CT47A4 CT47A5 CT47A8 CT47A9 RP11-5P18.11 AC074033.1 AB019438.66 RPL7AP13 RP11-109F19.1
CT476828.1 CT476828.10 CT476828.12 CT476828.13 CT476828.14 CT476828.16 CT476828.17 CT476828.18 CT476828.19 CT476828.2 CT476828.23 CT476828.24 CT476828.25 CT476828.3 CT476828.4 CT476828.6 CT476828.9 AF196972.10 TRAPPC2P7 KB-1410C5.4 MRPS35P2 RP5-1004I9.2 RP11-344N17.2 GTF2IP22 MRPL57P7
MGAT2P1 OPN1MW2 AE000659.41 AC004866.1 CH17-60O17.1 RP11-474O21.2 TRAPPC2P4 RP11-552E4.4 RP11-344N17.15 IGHVII-78-1 GNG5P1 IGKV3D-31 RP11-539E17.3 PTP4A1P5 IGHV1-68 PHKG1P4 AC026185.1 CTD-3216D2.4 USP9YP17 AC005042.1 AC006499.9 AC008622.1 AC010518.2 AC011380.1 AC012363.1
AC016734.1 AC022210.1 AC026449.1 AC055866.1 AC063956.1 AC063956.2 AC069499.1 AC073130.2 AC098784.1 AC104581.1 AC105009.1 AL135842.1 AL138751.1 AL158839.1 AL162426.1 AL356135.1 AP001888.1 CH17-184J24.5 CR759815.1 CR847794.1 CT476828.15 CT476828.7 CT476828.8 GU182339.12 GU182339.6
GU182343.5 GU182347.12 GU182352.6 GU182354.3 GU182354.5 GU182358.3 IGHD1-1 IGHD1-14 IGHD1-20 IGHD1-26 IGHD1-7 IGHD1OR15-1A IGHD1OR15-1B IGHD2-15 IGHD2-2 IGHD2-21 IGHD2-8 IGHD3-16 IGHD3-22 IGHD3-3 IGHD3-9 IGHD4-11 IGHD4-17 IGHD4-23 IGHD4-4
IGHD4OR15-4A IGHD4OR15-4B IGHD5-12 IGHD5-18 IGHD5-24 IGHD5-5 IGHD5OR15-5A IGHD5OR15-5B IGHD6-13 IGHD6-19 IGHD6-25 IGHD6-6 IGHD7-27 IGHVIII-22-2 MICG NMTRS-TGA3-1 RP1-66C13.2 RP11-145M9.2 RP11-157B13.10 RP11-324E6.8 RP11-467N20.8 RP4-655C5.7 RP6-166C19.18 RP6-166C19.23 TEX28P1
